Organism: Macaca mulatta
Source: Gene Ontology annotations
Aspect: molecular function
Evidence codes: IBA biological aspect of ancestor; IEA electronic annotation

Genes annotated directly (1):
- ICMT (isoprenylcysteine carboxyl methyltransferase): enables, IEA; IBA

GO term: protein C-terminal S-isoprenylcysteine carboxyl O-methyltransferase activity
Catalysis of the reaction: S-adenosyl-L-methionine + protein C-terminal S-farnesyl-L-cysteine = S-adenosyl-L-homocysteine + protein C-terminal S-farnesyl-L-cysteine methyl ester.
Identifier: GO:0004671
Synonyms: protein-S-isoprenylcysteine O-methyltransferase activity
Parent terms: is a protein C-terminal carboxyl O-methyltransferase activity; is a S-adenosylmethionine-dependent methyltransferase activity
